GO term: structural constituent of presynaptic active zone
Species: Drosophila melanogaster
Database: Gene Ontology annotations
Description: The action of a molecule that contributes to the structural integrity of a presynaptic active zone.
Identifier: GO:0098882
Synonyms: structural constituent of active zone
Parent terms: is a structural constituent of synapse
Aspect: molecular function
Evidence codes: IBA biological aspect of ancestor; IMP mutant phenotype; TAS traceable author statement

Genes annotated directly (4):
- brp (bruchpilot): enables, IMP PMID:19596851; IMP PMID:23960145; IMP PMID:25130366; TAS PMID:39747038; 1 more
- CG42795 (uncharacterized protein): enables, IMP PMID:39747038
- Fife (fife): enables, IBA
- Rim (Rab3 interacting molecule): enables, TAS PMID:39747038; IBA
